NEMP2
Homo sapiens, miEAA, miRTarBase mature

microRNAs (13):
hsa-miR-584-3p, hsa-miR-197-3p, hsa-miR-2052, hsa-miR-19b-2-5p, hsa-miR-30e-3p, hsa-miR-562, hsa-miR-30a-3p, hsa-miR-19b-1-5p, hsa-miR-449b-3p, hsa-miR-30d-3p, hsa-miR-4277, hsa-miR-19a-5p, hsa-miR-5697
